GO term: mating pheromone activity
Species: Mus musculus
Database: Gene Ontology annotations
Description: The activity of binding to and activating specific cell surface receptors, thereby inducing a behavioral or physiological response(s) from a responding organism or cell that leads to the transfer or union of genetic material between organisms or cells. The mating pheromone can either be retained on the cell surface or secreted.
Identifier: GO:0000772
Parent terms: is a pheromone activity
Aspect: molecular function
Evidence codes: IDA direct assay

Genes annotated directly (1):
- Mup20 (major urinary protein 20): enables, IDA PMID:20525243; IDA PMID:31996852
